5'-nucleotidase activity
Candida albicans SC5314, Gene Ontology annotations

Catalysis of the reaction: a nucleoside 5'-phosphate + H2O = a nucleoside + phosphate.

Identifier: GO:0008253
Synonyms: 5' nucleotidase activity
Parent terms: is a nucleotidase activity
Child terms with annotated genes: 5'-deoxynucleotidase activity (1)
Aspect: molecular function
Evidence codes: IBA biological aspect of ancestor

Genes annotated directly (1):
- ISN1 (IMP 5'-nucleotidase): enables, IBA

Further genes annotated to more specific terms (1):
CAALFM_CR03020CA
